Organism: Homo sapiens
Source: Probes & Drugs

Targets (13):
- HDAC10 (histone deacetylase 10): cellular pActivity 4.73
- HDAC8 (histone deacetylase 8): cellular pActivity 4.73
- HDAC6 (histone deacetylase 6): biochemical pActivity 4.31
- HDAC7 (histone deacetylase 7): cellular pActivity 5.78
- HDAC2 (histone deacetylase 2): biochemical pActivity 4.41; cellular pActivity 5.78
- HDAC3 (histone deacetylase 3): cellular pActivity 4.73
- CDK5R1 (cyclin dependent kinase 5 regulatory subunit 1): biochemical pActivity 5.39
- HDAC1 (histone deacetylase 1): biochemical pActivity 4.42
- HDAC11 (histone deacetylase 11): cellular pActivity 4.73
- HDAC5 (histone deacetylase 5): cellular pActivity 4.73
- CDK5 (cyclin dependent kinase 5): biochemical pActivity 5.39
- HDAC4 (histone deacetylase 4): cellular pActivity 6.1
- HDAC9 (histone deacetylase 9): cellular pActivity 4.73

Compound: AUREUSIDIN
